Transcription factor: NR2C2 (nuclear receptor subfamily 2 group C member 2)
Species: Homo sapiens
Database: ChEA3 tissue library, hematopoietic
Content: genes co-expressed with the factor in samples of this tissue

Co-expressed genes (300):
IGLJ5 ACTRT2 VN1R28P RP13-77O11.12 MTND4LP20 KRTAP10-13P AC093084.1 LARP7P4 RP11-448K10.1 RP11-366M4.18 OR8D2 RP11-753C18.8 RP11-402P6.9 RPS28P1 KLK8 EPHX4 OR5BN2P RP11-710E1.1 MEGF8 HOXD11 AP3B2 RP11-402P6.15 AP001425.14 RARB RBM22P13
NDUFB9P1 CTD-2351A8.1 OSTF1P1 ELOA3DP NFU1P2 LINC02914 SLC9C1 POU5F1P7 HMGB1P19 SFMBT1 RP11-18O15.1 RBMXP2 ZNF431 RP11-111G20.3 CDADC1 YWHAQP9 TMPRSS15 HNRNPCL4 AC009310.1 SLC25A23 RAD23BP1 CCDC140 CLUHP6 RP11-50O21.1 ZNF558
RP11-41L14.1 ZNF92P2 ZNF705A DLGAP2 OR51I2 AC023908.1 ZNF971P RP11-335M9.1 PDLIM1P1 ITPRID1 TRAV36DV7 PRELID3BP11 RP11-60E8.2 RP11-511B7.1 RP11-338O1.3 RPS24P12 FN3K RP11-268G12.2 RP11-123J14.1 CEACAM16 RP11-626K17.2 CTC-303L1.1 ZNF736P2Y LA16C-13E4.3 RP11-718B12.1
RCC2P1 RP11-252A24.2 OR52K2 RP11-402P6.13 SLC47A1P1 IGHV1-45 ITIH4 GGNBP2 RP11-340C20.3 TSPY13P RP13-643D4.1 TAC1 TRIM36 USP42 MMP16 GCNA OR2Y1 RP11-274B18.3 SRPK3 RP11-408E5.4 AOX1 RBMXP4 SRIP2 DHX35 PSCA
UGT1A12P REREP1Y RP11-217F16.1 SLITRK2 RP11-1081M5.3 GPR176 KRT18P52 RP11-101E5.7 AC114814.2 RP11-322L17.1 AP001331.1 OR4A45P RP11-45M22.4 OGT GAS2L2 RP11-15E18.5 BMS1P22 TAF3 CETN1 C10orf90 SIGLEC20P CIBAR2 RP11-123C21.3 GPN3P1 RP11-454L9.2
NSUN5P1 LRRC66 RP11-707M1.9 OR51A3P KRT18P37 DDX3P3 RPL21P50 AP1B1P2 AC092638.1 ADAD1P2 EXTL3 RP13-254B10.1 ADAM20P3 GPX6 MTCO3P31 PIGFP1 ZNF705D POM121L4P ZNF416 FAUP2 PRR23C CCNG1P1 RP11-170L3.5 FSTL4 ADCYAP1
UBXN8 CYCSP28 RP6-159A1.2 DISC1 FASTK RP11-15P13.1 CTD-2342N23.2 SUB1P2 ARID3C ABHD14A-ACY1 PAAF1 PARP15 RP5-1118D24.2 FAM111B ABCA2 FBXO36P1 ZNF285 AL050303.12 DICER1 PSG3 KLHL26 OR6W1P ZFPM2 NXN DPPA3P1
BTF3P11 COX6B1P4 RP11-456J20.1 PMP2 AP000347.2 ZFAT SMARCE1P2 TMEM44 RPL9P31 COX5BP8 PPP1R1C CPXM2 ERC2 POMT2 RP11-393I2.2 SKINT1L ZNF98 AC011998.2 REXO1L2P RPUSD4 RP11-621H8.1 GPCPD1 ZPLD1 UBR5 CIMAP2
RP11-366M4.17 TIRAP WDR43 MAP1LC3B CTD-2272D18.2 CROCCP5 OR14A16 SH2D3A AK6P2 RP1-85D24.3 SRIP3 APLP1 CFHR1 RP11-361A23.2 PDLIM3 PNLIPRP1 OTUD3 RGS8 FRG2HP LDHAL6CP RPL12P17 TNK2 RP11-1277A3.2 AKR1B1P6 PLAAT2
EPG5 MTMR10 RABL2A RP4-640E24.1 GTF2A1L PLEKHM1P1 RP11-308N19.5 LRRC34P1 RP11-430L17.1 SELENOI RPL30P16 AFF3 TRDN CREBRF PDE4B CIAO3 ZNF638 ZNF444 EDEM1 DRC7 FLYWCH1 RASSF6 RP11-324J13.3 RP11-548H18.2 MILR1
ZNF8 RP11-183C12.1 TXNDC2 AC008265.2 USP28 CTD-2200P10.1 RP11-119H12.3 SPDYE21 EEF1A1P32 TTC1 LINC02898 ADGRE1 PPM1L IL6STP1 USP2 WDR90 RIPK4 SMG1 ARL15 MDM4 IYD PDE7B LGALS9DP ZNF85 MCUB
DCLRE1CP1 PLA2G2D RP1-85D24.2 DIDO1 KIF6 AC110602.1 EIF4A2P3 MACF1 LHCGR LL0XNC01-240C2.1 LRRC36 STAG3L5P AMPH ZNF283 NUP88 RFTN1P1 LEPR KHDC3L DDX17 RUFY3 ATP5PBP6 LGALS14 HNRNPH1 DCAF12L2 SNRPCP2
